Disease: gastrointestinal lymphoma
Species: Homo sapiens
Database: Rat Genome Database disease ontology annotations
Identifier: DOID:903
Parent terms: is a lymphoma; is a gastrointestinal system cancer
Child terms with annotated genes: small intestine lymphoma (2)
Evidence codes: IEP expression pattern

Genes annotated directly (1):
- KMT2D (lysine methyltransferase 2D): disease progression, IEP PMID:26722499

Further genes annotated to more specific terms (2):
- SETD2 (SET domain containing 2, histone lysine methyltransferase)
- STAT5B (signal transducer and activator of transcription 5B)
